Gene set: LINC01775
Species: Homo sapiens
Database: Enrichr library lncHUB lncRNA Co-Expression
Set type: genes whose expression correlates most with the named gene across public RNA-seq samples
Resource: https://amp.pharm.mssm.edu/lnchub/

Genes (100):
- ANLN (anillin, actin binding protein)
- ARHGAP11A (Rho GTPase activating protein 11A)
- ASF1B (anti-silencing function 1B histone chaperone)
- ASPM (assembly factor for spindle microtubules)
- ATAD2 (ATPase family AAA domain containing 2)
- BIRC5 (baculoviral IAP repeat containing 5)
- BRIP1 (BRCA1 interacting DNA helicase 1)
- BUB1 (BUB1 mitotic checkpoint serine/threonine kinase)
- BUB1B (BUB1 mitotic checkpoint serine/threonine kinase B)
- C4orf46 (chromosome 4 open reading frame 46)
- CCNA2 (cyclin A2)
- CCNB1 (cyclin B1)
- CCNB2 (cyclin B2)
- CCNF (cyclin F)
- CDC20 (cell division cycle 20)
- CDC25C (cell division cycle 25C)
- CDCA5 (cell division cycle associated 5)
- CDCA8 (cell division cycle associated 8)
- CDKN2C (cyclin dependent kinase inhibitor 2C)
- CDKN3 (cyclin dependent kinase inhibitor 3)
- CENPE (centromere protein E)
- CENPF (centromere protein F)
- CENPI (centromere protein I)
- CENPL (centromere protein L)
- CEP55 (centrosomal protein 55)
- CHAF1A (chromatin assembly factor 1 subunit A)
- CHAF1B (chromatin assembly factor 1 subunit B)
- CKAP2 (cytoskeleton associated protein 2)
- CKAP2L (cytoskeleton associated protein 2L)
- CLSPN (claspin)
- COLGALT1 (collagen beta(1-O)galactosyltransferase 1)
- DCLRE1B (DNA cross-link repair 1B)
- DEPDC1 (DEP domain containing 1)
- DIAPH3 (diaphanous related formin 3)
- DLGAP5 (DLG associated protein 5)
- DNMT1 (DNA methyltransferase 1)
- DTL (denticleless E3 ubiquitin protein ligase adapter)
- E2F1 (E2F transcription factor 1)
- E2F7 (E2F transcription factor 7)
- ESCO2 (establishment of sister chromatid cohesion N-acetyltransferase 2)
- EXO1 (exonuclease 1)
- FAM111B (FAM111 trypsin like peptidase B)
- FANCI (FA complementation group I)
- FBXO5 (F-box protein 5)
- FEN1 (flap structure-specific endonuclease 1)
- FOXM1 (forkhead box M1)
- GTSE1 (G2 and S-phase expressed 1)
- HASPIN (histone H3 associated protein kinase)
- HMMR (hyaluronan mediated motility receptor)
- INCENP (inner centromere protein)
- IQGAP3 (IQ motif containing GTPase activating protein 3)
- KHSRP (KH-type splicing regulatory protein)
- KIF11 (kinesin family member 11)
- KIF14 (kinesin family member 14)
- KIF15 (kinesin family member 15)
- KIF18A (kinesin family member 18A)
- KIF18B (kinesin family member 18B)
- KIF20A (kinesin family member 20A)
- KIF23 (kinesin family member 23)
- KIF2C (kinesin family member 2C)
- KIF4A (kinesin family member 4A)
- KIF4B (kinesin family member 4B)
- KIFC1 (kinesin family member C1)
- KNL1 (kinetochore scaffold 1)
- LMNB2 (lamin B2)
- MCM10 (minichromosome maintenance 10 replication initiation factor)
- MCM4 (minichromosome maintenance complex component 4)
- MCM6 (minichromosome maintenance complex component 6)
- MELK (maternal embryonic leucine zipper kinase)
- MKI67 (marker of proliferation Ki-67)
- NCAPG (non-SMC condensin I complex subunit G)
- NCAPG2 (non-SMC condensin II complex subunit G2)
- NCAPH (non-SMC condensin I complex subunit H)
- NDC80 (NDC80 kinetochore complex component)
- NUP188 (nucleoporin 188)
- NUSAP1 (nucleolar and spindle associated protein 1)
- PBK (PDZ binding kinase)
- PHF19 (PHD finger protein 19)
- PIMREG (PICALM interacting mitotic regulator)
- PLK1 (polo like kinase 1)
- PLK4 (polo like kinase 4)
- POC1A (POC1 centriolar protein A)
- POLA2 (DNA polymerase alpha 2, accessory subunit)
- PRC1 (protein regulator of cytokinesis 1)
- RACGAP1 (Rac GTPase activating protein 1)
- RRM1 (ribonucleotide reductase catalytic subunit M1)
- SGO1 (shugoshin 1)
- SGO2 (shugoshin 2)
- SHCBP1 (SHC binding and spindle associated 1)
- SKA1 (spindle and kinetochore associated complex subunit 1)
- SPC24 (SPC24 component of NDC80 kinetochore complex)
- SPC25 (SPC25 component of NDC80 kinetochore complex)
- SPDL1 (spindle apparatus coiled-coil protein 1)
- STIL (STIL centriolar assembly protein)
- TCF19 (transcription factor 19)
- TPX2 (TPX2 microtubule nucleation factor)
- TUBA1B (tubulin alpha 1b)
- UHRF1 (ubiquitin like with PHD and ring finger domains 1)
- WDR76 (WD repeat domain 76)
- ZNF367 (zinc finger protein 367)
